Organism: Homo sapiens
Source: ChEA3 tissue library, liver
Content: genes co-expressed with the factor in samples of this tissue

Co-expressed genes (300):
STRIP1, VPS11, PCBP2, AC018804.6, AC213203.1, CTD-2666L21.1, RP11-23J9.6, AC010642.2, FBP2, PCBP2P1, SMURF2P1, ENPP7P4, AC005779.2, AC092835.2, AC007228.8, RP11-885B4.2, PFN1P6, RP11-27I1.4, CSNK2A3, RP11-303G3.6, CCL27, RP11-100G15.12, RP11-84A14.6, XX-FW81066F1.2, GCSHP3,
ZNF705EP, C3orf80, BMS1P21, RP11-407P15.1, BP-2171C21.2, RP11-508N22.9, FAM25A, AC243587.1, HMGN2P5, RP11-403I13.4, IDI2, RP11-343C2.9, DEFB109D, HCG22, RP11-369J21.13, RP11-1221G12.2, ST3GAL1P1, RP4-614O4.11, FAM91A1, PSMB3P2, CCDC179, AC007389.1, SPINK7, SCGB1A1, PTCHD3P1,
API5P2, HSFY2, RPS21P4, GPR79P, OR5AK2, LMAN1L, MUC22, TEX12, H3P4, RP11-403I13.9, RP11-69H7.2, OR2A1, TSSK1B, RP11-157L3.6, DFFBP1, GLUD1P6, CTD-2547E10.6, PFN1P3, MIPEPP3, YTHDF3, FAM91A3P, PPP1R2P2, CLDN34, RP11-343C2.7, RP11-15B24.3,
ST13P5, RPL23AP34, PGBD4P3, SVIL2P, HNRNPCP2, ATE1OSP, RPSAP41, H3-7, CLCA4, CTD-2285G11.1, MED28P7, RP11-236F9.2, RP11-342A23.1, RP5-937E21.8, RP11-727A23.1, CCDC150P1, FAM238A, PDZK1P1, RP13-210D15.4, RP11-274B21.13, RP11-382B18.5, RP11-723O4.3, GAPDHS, SCAMP1, AP002884.2,
FADS2B, PDXDC1, NUS1P2, LA16C-306E5.2, RP11-23J9.7, HMGB3P20, AC018735.1, RP4-777O23.3, CLCP1, UBE2L2, AC010547.9, CALML3, ESRRAP2, ZNF705A, EEF1DP2, TRIM26BP, RP11-741G21.1, BMS1P7, PSPC1P1, RP3-465N24.5, CTD-2313N18.7, OR2C3, MRPL35P3, RP11-141C7.5, RPL23AP51,
IMPA1P1, ULK4P2, RP11-55J15.2, ADAD2, RP11-795F19.5, AL365273.1, RP11-307N16.6, SLC6A21P, AC023908.1, RP11-25H11.1, HNRNPA1P7, RP11-123K3.4, PARG, RP11-403P17.5, ZNRF2P2, RP11-346J10.2, SIGLEC22P, SUGT1P1, AC092798.2, FAM238B, OR6M3P, PRIM2, RPL13P6, RP11-73B2.6, RP11-128B16.5,
FAM25BP, RP11-505K9.4, RP11-77K12.5, RP11-697N18.3, SLC30A5, BMS1P4, RP11-262H14.11, LRRC77P, INHCAP, ZP3RP, CH17-478G19.2, RP11-475I24.9, FGF10, RP11-98L12.2, C5orf67, IFITM4P, CEP164P1, CCPG1, RNF2P1, HNRNPA1P62, RP11-574E24.3, OR5BK1P, CFAP99, CTC-312O10.2, GS1-259H13.13,
RP11-10G12.2, RBBP4P2, HMGN2P38, SAA2-SAA4, PFN1P4, OFD1P6Y, ASB15, CTD-2207L17.1, PGA5, DEFB109B, AC130709.1, HMGN2P28, RP11-605P22.1, AC073135.8, CICP6, RP11-478C6.2, RP11-1281K21.2, RP11-1036E20.7, RP11-453E17.3, C1QTNF9B, ADAM20P1, BMS1P3, AC144568.4, ADRB3, RP11-456N14.6,
ABHD16A, PARGP1, RIOX1, WASHC2FP, RP11-464D20.2, RP11-553K23.2, SPTLC1P1, ANKRD7, RP11-322E11.6, POLDIP2, RP11-212P7.1, RP11-104G3.2, HAPSTR1, TRGV1, GOLGA8M, NUP210P3, HMGN2P27, RP11-266K4.1, CTC-490E21.12, ANTXRLP1, ZBTB45P1, GJA9, RP11-214K3.25, RSU1P3, ANKRD20A17P,
MT1CP, AC000095.12, RP11-6B6.3, FXYD6-FXYD2, RP11-295H24.3, PDE4DIPP4, RP11-206L10.8, RCN1, PPP1R2, RP5-1173I20.1, GLUD1P3, AC025263.3, RP11-611O2.3, RP3-454G6.2, PKD1L3, SPDYE12, ENPP7P1, RP11-702H23.2, RP11-119D9.4, CRNN, BEND3P1, OR5BT1P, RP11-330M2.4, CSPG4P11, RP11-58C22.1,
ENPP7P7, RP11-690I21.3, OR6E1P, FAM90A26, OR10J7P, RP5-1065J22.4, RAB40A, OR5AK1P, ZFP92, RP11-248C1.3, RP11-204M4.2, AC009120.3, RP11-402G3.3, UBXN8, RAB40AL, RP11-643G16.4, ZNF518A, GLUD1P2, OR6U2P, HSD3BP5, VN1R34P, TSSK2, DYNLRB2, PPP1R2B, DUXAP8,
DPPA2P3, KIAA0040, HCG27, SEC22B, MYLK4, AC027682.1, BEND3P3, RP11-727A23.8, RPL13AP25, RP11-143H17.1, GNRHR, AC010091.1, RBM8B, AC004381.8, ERICH6, RP11-74C1.2, COX7BP2, NBPF5P, MATN1, RP11-848G14.2, CTC-250P20.2, ZNF839, KRT78, CHRNB2, LINC00674

Transcription factor: ALX3 (ALX homeobox 3)
